Cell type: Pre-T cell, Undefined
Species: Homo sapiens
Database: CellMarker 2.0
Papers: Multipotent RAG4+ progenitors emerge directly from haemogenic endothelium in human pluripotent stem cell-derived haematopoietic organoids. Nature cell biology 2020 (PMID 31907413)
Tissue: Undefined
Condition: normal

Marker genes (2):
- CD7 (CD7 molecule): experiment (PMID 31907413)
- CD5 (CD5 molecule): experiment (PMID 31907413)
